GO term: pericentric heterochromatin formation
Species: Danio rerio
Database: Gene Ontology annotations
Description: The compaction of chromatin located adjacent to the CENP-A rich centromere 'central core' and characterized by methylation of histone H3K9, into heterochromatin, resulting in the repression of transcription at pericentric DNA.
Identifier: GO:0031508
Synonyms: centromere chromatin silencing; centromeric heterochromatin biosynthesis; centromeric heterochromatin formation; centromeric silencing; chromatin silencing at centromere; heterochromatic silencing at centromere
Parent terms: is a constitutive heterochromatin formation
Aspect: biological process
Evidence codes: IEA electronic annotation; ISS sequence or structural similarity

Genes annotated directly (2):
- suv39h1a (SUV39H1 histone lysine methyltransferase a): involved in, ISS
- suv39h1b (SUV39H1 histone lysine methyltransferase b): involved in, IEA
